Transcription factor: NFX1 (nuclear transcription factor, X-box binding 1)
Species: Homo sapiens
Database: ChEA3, Enrichr query co-occurrence library
Content: the 300 genes that most often appear with the factor in gene lists submitted for enrichment analysis

Co-occurring genes (299):
NCOA3, TRAF3, POLR1G, PDPK1, PXDN, SRCAP, POLR1B, EPRS1, PITRM1, HOOK2, BRWD1, AFF4, PKN1, EGR1, MBNL1, ANKRD17, DDR2, COLEC11, FLNB, BHLHE40, HNRNPU, CREBBP, ZMYND8, CHD2, CELSR1,
PUM2, LRIG1, MYCBP2, NIPBL, HUWE1, SPAG9, JUN, PABPC1, HHAT, NCOR1, HOOK1, YWHAZ, PLEC, PRRC2C, EIF6, PRKCSH, MACF1, SLC38A1, PIK3R1, UBAP2L, RBM39, CTDSP2, CSDE1, WNK1, HNRNPA2B1,
EFNA2, FOXP1, MRPS7, CUX1, SMG1, NR3C1, KMT2C, ATXN2, GIGYF2, MGAM, SLC38A2, CNOT1, RBM5, UBR5, NEDD4L, NFATC3, PUM1, TFRC, SRSF1, CHD6, EIF4G3, NOL6, BPTF, PIGU, ATP2A2,
HOOK3, GNPDA1, KTN1, MATR3, XPO1, RAD23B, SLTM, SF3B1, MBD1, DST, PRNP, BCLAF1, EIF5, EIF4B, RANBP2, ANKRD12, ITM2C, TRIP12, NR2C2, AHNAK, THRAP3, JMJD1C, DDX21, KLF6, SETD2,
RTN4, TNRC6B, LRRFIP1, IVNS1ABP, NLRP6, SERBP1, AURKB, ZFP36L2, DDX17, KMT2A, PHIP, ATRX, PSIP1, MLF2, ILF3, CHD9, CPEB4, HIF1A, MYH9, CAPRIN1, TNPO1, PLPPR3, CHD7, MTDH, SPEN,
YBX1, PICALM, ESYT2, HSP90AA1, ZNF148, DHX15, PDE4DIP, UBAP2, OGT, CD44, NUCLEOLIN, SMARCA2, TRIM33, RERE, FUS, OSBPL8, ACTB, SMARCC1, MEF2D, CELF2, DLGAP5, CLIP1, MAPK1, SON, DUSP12,
ABLIM1, MLLT10, HNRNPF, LARP1, NUP153, PBRM1, FYN, OTUD4, RREB1, TUT7, MYC, MELTF, UTRN, TCF7L2, PRRC2B, ARHGAP12, RBBP6, MDM4, KMT2E, HNRNPDL, MEF2A, ANKRD11, HSPA8, DPYSL2, LARP4B,
SRRM2, GLS2, PTBP3, ATF7IP, RSL1D1, FEM1C, SQSTM1, CDK13, CELF1, DIDO1, CANX, ANKHD1, MCM2, SYNCRIP, TNS3, HNRNPM, CSNK1A1, CDKN1A, SRRM1, IRF2BP2, FOXO3, KPNB1, SH3PXD2A, LCOR, PDS5B,
SRSF3, NCOR2, NCOA2, PHF3, ITPR1, EEF1A1, KAT6B, HNRNPC, NOLC1, DMTF1, NFAT5, EP300, SCAF11, USP34, CREB1, STRBP, MRTFA, ASH1L, ASPH, TMPO, ATXN1, NSD1, ARID2, LARP4, BIRC6,
FUBP1, ZCCHC7, RBM33, ERBIN, FANCA, DNPEP, CLTC, PHF20, NOP56, TOP1, UBTF, LMNA, SP1, SERPINB8, MRPS12, EIF4G2, KHSRP, MCL1, ZZZ3, SMAD3, TPM1, G3BP1, DDX5, CISD2, HNRNPH1,
GTPBP4, NUCKS1, PNISR, HSPA4, MPRIP, STAT3, DNAJA1, GTF2I, BAZ1B, SIN3A, MDM2, RUNX1, SMC3, DHX8, IGF1R, ANK3, HECTD1, PAPOLA, EIF4A2, MAN2A1, CHD1, SPTBN1, DYRK1A, ARID5B, GSK3B,
LRPPRC, SMAD4, PTBP1, JARID2, UBE3A, PKM, MED13, NPM1, ARID1A, SMARCA5, XRN1, HSPA9, OGA, PDLIM5, KIF1B, ZNF638, HERC1, NUP98, SRSF6, NAA15, POGZ, IQGAP1, TCF12, EIF1
